Relations of Homo sapiens IQSEC1 in MSigDB transcription factor motif sets, through Pathway Commons

IQSEC1 has its expression controlled by ESRRA; JUN; MYOD1; NF1; PITX2; RXRA; SF1.